C1QL1 (Homo sapiens): relations recorded in curated interaction databases

C1QL1 interacts with ADIPOQ (BioGRID) [PMID 33961781]; C1QC (BioGRID) [PMID 33961781]; C1QTNF8 (IntAct) [PMID 19666007]; C1QTNF9 (IntAct/BioGRID) [PMID 26186194, 28514442, 33961781]; CBLN4 (IntAct/BioGRID) [PMID 28514442, 33961781]; CD160 (BioGRID) [PMID 33961781]; CD1E (IntAct/BioGRID) [PMID 28514442, 33961781]; CENPT (HPRD) [PMID 16169070]; CHRNA4 (BioGRID) [PMID 33961781]; CHRNB2 (BioGRID) [PMID 33961781]; CHRNB4 (BioGRID) [PMID 33961781]; CHST5 (BioGRID) [PMID 33961781]; COL10A1 (IntAct/BioGRID) [PMID 28514442, 33961781]; DEFA5 (IntAct/BioGRID) [PMID 28514442, 33961781]; EFNA2 (BioGRID) [PMID 33961781]; ELAVL1 (BioGRID) [PMID 19322201]; EVA1B (BioGRID) [PMID 33961781]; F7 (IntAct/BioGRID) [PMID 28514442]; FUT3 (IntAct/BioGRID) [PMID 28514442, 33961781]; HLA-DRB3 (BioGRID) [PMID 33961781]; HTR3A (IntAct/BioGRID) [PMID 28514442, 33961781]; ICAM2 (IntAct/BioGRID) [PMID 26186194, 28514442, 33961781]; IFNLR1 (BioGRID) [PMID 33961781]; KLRC1 (BioGRID) [PMID 33961781]; LAG3 (BioGRID) [PMID 33961781].
C1QL1 interacts with LAIR2 (BioGRID) [PMID 33961781]; LCN9 (BioGRID) [PMID 33961781]; LY86 (BioGRID) [PMID 33961781]; MSRB3 (IntAct/BioGRID) [PMID 28514442, 33961781]; NCEH1 (IntAct/BioGRID) [PMID 28514442, 33961781]; NCR3 (BioGRID) [PMID 33961781]; NOTCH3 (BioGRID) [PMID 25356737]; P2RX2 (IntAct/BioGRID) [PMID 28514442, 33961781]; PISD (HPRD) [PMID 16169070]; PNLDC1 (IntAct/BioGRID) [PMID 28514442, 33961781]; TBC1D17 (HPRD) [PMID 16169070]; TMED6 (IntAct/BioGRID) [PMID 28514442, 33961781]; TMEM30B (IntAct/BioGRID) [PMID 28514442, 33961781]; UPK2 (BioGRID) [PMID 33961781]; YKT6 (IntAct/BioGRID) [PMID 28514442, 33961781]; ZACN (IntAct/BioGRID) [PMID 26186194, 28514442, 33961781].